Severe phosphoribosylpyrophosphate synthetase superactivity
Homo sapiens, Orphanet rare diseases and associated genes

A severe form of phosphoribosylpyrophosphate (PRPP) synthetase superactivity, an X-linked disorder of purine metabolism, characterized by early onset hyperuricemia and hyperuricosuria, and clinically manifesting with urolithiasis, gout and neurodevelopmental anomalies consisting of variable combinations of sensorineural hearing loss, hypotonia, and ataxia.

Identifier: ORPHA:411543
Parent terms: is a Phosphoribosylpyrophosphate synthetase superactivity; is a Neurometabolic disease

Associated genes (1):
- PRPS1 (phosphoribosyl pyrophosphate synthetase 1): disease-causing germline mutation(s) (gain of function), PMID:20301734
